Organism: Homo sapiens
Source: Harmonizome dataset Allen Brain Atlas Adult Human Brain Tissue Gene Expression Profiles
Set type: tissue
Association: gene-tissue associations by differential expression of gene across tissues
Measurement: gene expression by microarray

High expression (1639):
TSPAN33, UBE3C, ZDHHC3, MKLN1, PSMD8, POLR3G, CHI3L1, CRBN, TAPT1, OCIAD1, VAPB, CAB39, YIPF1, MTMR6, MTHFD2, NDUFAF3, IMPDH1, FAM135B, RETREG2, TUBA1C, POGLUT1, BLVRB, PCMT1, LCP1, USP9X,
LAPTM4B, HTATIP2, PSMD11, MYO9A, COPG1, CCDC92, PPP2R2B, STUB1, SYT11, KCNN4, RAB11FIP5, PSMB7, PI4K2A, CD151, VDR, EMC10, KCNJ14, PAFAH1B2, PRXL2B, KCMF1, GNG12, SLC7A14, TRIM16, SYT3, KBTBD3,
MPPE1, FLOT1, TUBA4A, SLC7A1, CRACD, EPB41L3, PITRM1, IDH3G, TXNL1, ANXA2, ESYT1, SNX10, TBC1D19, ME1, SPIDR, EMC3, ANXA2P1, AHNAK2, TBX2, KPNA5, PALM3, PCBP1, CABYR, CEP41, ARFGEF1,
ATR, POMGNT2, PLS3, IZUMO2, NCOA7, CAPN2, KPNA4, CD59, MPI, IGF2R, ANKRD35, VAMP1, RALA, PCDH12, RAB3D, PPP2CA, PLPP1, DET1, ELP3, SUSD2, UCK2, UBQLN1, CSE1L, DENND1B, CAPN1,
EIF2AK4, BLM, TTC1, RHOBTB2, HYAL3, MCAM, TUBA1B, TUBA4B, VPS33A, FNDC4, CRYBB1, LMAN1L, FKBP9, AVEN, LOC100130331, ATIC, DPH3, PPP1R3D, ANO6, ACSL6, SRPRA, JAK1, MROH5, AGTPBP1, EIF1AD,
RABAC1, GYG1, ACTR1A, KMT5A, CNBP, CCDC126, MPDU1, FLII, PKP3, DYNC1H1, MPO, CORO2A, BAG3, OAZ3, SLC38A2, GPC1, AKIRIN1, HSPA12A, CABP7, CCDC152, FAF1, NRG1, PSMC2, SRD5A1, ELOVL4,
C2CD2, LINC00839, FBXO2, DNAJC21, GLRA1, MINDY3, VASP, APOOL, KIAA1191, MLEC, MMEL1, TMEM167B, MRPL55, PHLDA2, FAIM2, ATP6AP2, IL6ST, EIF4E2, FOXL1, PRKAR2A, HLA-DOB, EPRS1, TMEM14B, PLCD4, TMEM143,
HTRA1, PRPF4, TBC1D5, GATAD2A, TK2, PFDN1, EBAG9, SUDS3, ANKRD50, TPD52L1, ALDH3A2, S100A10, NEFH, ALDH2, HMGB3P6, NPR3, NEFM, SLC25A20, CHODL, IDH3B, TUBB7P, TIGAR, WNT7B, METTL22, SLC1A7,
STMN2, ITGB1, UBE2A, GLRX2, P2RY2, SHC1, AMACR, MRPL37, FADD, NEFL, SCN4B, PSTPIP1, SLC20A2, NDUFV2, MAP7D2, RRP12, PRPH, MAP2K5, CHIC1, SENP5, NDEL1, CENPN, EDF1, PGP, PRUNE2,
CTSZ, BLOC1S5, REXO2, PRIMA1, SPTAN1, MSRB1, TIMM23, FITM2, AR, CLCN5, DEXI, VPS35, KIF21A, ZMPSTE24, CYSTM1, SOD1, CAND2, ACADVL, XPOT, TRIM36, DHRS7, TNS1, ASB6, WARS1, UBAP1,
HUWE1, COPS3, RNF144B, ARMCX6, TMX4, ARCN1, ANO4, CTIF, CENPU, COTL1, NF1, PSMD1, PRKAB2, TLN1, TRMT10A, LOC645166, CLDN1, SENP8, CPT1A, PXDNL, ZZEF1, MYH10, DISP1, TUBB3, ITGA7,
TCTA, TBC1D9B, RAB5A, PDGFD, PFKFB4, NEBL, ENDOD1, GATD3, DYNLT3, ME2, FAM8A1, VCPIP1, SLC25A24, SPIRE2, ABHD10, LGALS1, DPH3P1, AMER1, TCAF2, PRSS38, PFKP, HDLBP, AKR1B1, MC5R, MEIS3P1,
IFITM10, F8, RTCA, TSC22D2, USP14, GDF6, DEGS1, MAP1B, SEC61A2, TMEM60, GPCPD1, ADAM23, STAU1, TTBK2, ALG3, MYL12B, FLJ32790, HIF1AN, SNX27, SAP30L, GDPD3, CPEB1, MIGA1, LIMS3, CAMSAP2,
HMGB3P1, RAB11A, TADA2B, FUNDC1, OPA1, RAB22A, UTS2, GAN, CCDC184, ASPH, PSMA4, MCC, ENTREP3, APTX, PTGES, LINC-PINT, RPS26, MAP1LC3B, VAT1L, ESYT2, MFSD6, CCSER2, PUDP, EFTUD2, TSPAN31,
SLC35A4, ACLY, B3GALT4, RNF157, ITPRID1, SLC25A32, PTH1R, TUBA3D, EPB41L1, YKT6, EXT2, SLC7A6, HMGB3, EYA2, LANCL1, TRHR, MYH7B, MAPKAPK2, CRKL, ICOSLG, TES, ELAC2, RAB39A, SH3PXD2B, GNPDA2,
RIMKLA, CAPRIN2, CD276, SEMA3A, PLAU, HSPB6, LOC100507530, SGO2, VPS39, CHRM2, SHBG, NUTF2, RAP1GDS1, C6orf136, VMA22, TYRP1, CEP20, CDH12, MRPS27, NID1, SCPEP1, PSME4, EMB, PSMD12, ALDH1B1,
LNPK, SEC31A, CCDC178, HLCS, ROM1, EHD4, ASAP3, PDCD6IP, ANKRD52, GTPBP10, HMBOX1, LRP5L, UBE2R2, PSD2, APLN, GAPVD1, LGALS8, PSMD5, SACK1D, GARS1, FLJ23867, AGPS, POTEM, CLINT1, PIM3,
STAT3, TSPYL5, RRM2B, GPNMB, GTF2E1, CNOT11, STK32A, TMEFF2, POLR2A, RPS6KC1, UFD1, CAST, IFT27, SMS, HTR7P1, SAMM50, STK38L, TMEM176B, TPM1, AHSA1, MTIF3, TNIP1, ABCE1, RET, ATP8A2,
RBX1, BLOC1S2, RTN4, FNDC10, PF4, APOL2, SLC35F2, GFRA1, WBP2, KIF3A, HSPB1, STRADB, GLYATL2, NAP1L4, SHH, LOC389831, PRDX6, ATF6, ARL8A, CFAP46, PSMB1, KLC1, OXSM, HMGB3P22, VDAC2,
DUSP3, FLOT2, CCDC127, TUBB, FAM194C, DYNLL1, UCN, GBE1, RTN3, CIAO1, S100A6, IPO4, RNF19A, HPS3, GREM2, MAPRE3, CAMK2G, RELCH, MSN, LRPPRC, NCEH1, CDKN2A-AS1, PIMREG, ETFA, PIM1,
FAM120B, SDHAF2, CLASP1, TAB3, GFM1, DNAJB6, SNX16, PDLIM7, SYT15, DCTN5, KPNA1, EIF3I, CDC50A, SYNJ2BP, EXOC2, MRPL22, APLP2, TUBB4B, OR2T33, TRNP1, IARS2, PEDS1, CALCB, ABHD2, ALKBH5,
LOC391722, PCTP, PRKACA, ANGEL1, PDK3, ATP1B2, OLFM2, TMEM255A, UBFD1, VAV2, TMEM184C, PCYOX1L, CCDC160, GLRX3, ADIPOR1, TBC1D4, VMP1, SSBP2, SH3BGRL3, ERICH2, ATG12, CCNB1, TXLNA, SDR16C5, PSMB4,
TRAPPC2B, NIPSNAP3A, ANO5, KCNK15, GAS6, CHAT, LINC01590, KLHDC7B, NYAP2, PAPPA, XTBD1, PSMD9, LMO1, TMEM176A, DCTN4, SPP1, GPR180, NPHS1, GOLGA8CP, COPS5, TMEM200C, HARS1, RANBP6, LIAS, MANEAL,
KCNJ16, IMMT, DNAJB4, TPD52L2, SLC9A7, TEKT4P2, PKM, PSMD13, LDHA, CDK2AP1, MAP1LC3BP1, TDRD1, CYB5R1, SEC22C, OOEP, CKMT2, SLC25A51, RBM11, OR2A20P, STX12, ASAP2, KCTD21, TIPIN, EML4, SLC20A1,
MIR1915HG, RABEP2, TUFM, DLEU1, LBH, EPDR1, SF3B5, CSDE1, FBXL4, PHKG2, TMEM248, RETSAT, GAB3, PYCR2, VPS26C, TUBA1A, MYBPC3, CSNK1A1P1, RRAGC, MAP2K4, SEC24C, ENTPD5, SMIM14, SPR, SPA17,
MAST2, PPP1R1C, TRPV2, NSFL1C, C1S, SLC27A6, TMEM183A, SPRING1, POTEKP, ANO10, GOLGA2, STBD1, YWHAG, HSP90AB1, MAP7D1, TSPAN13, ENTPD3, EPB41L4A, FABP1, WASHC4, ACAA1, DYNC1LI1, FBXO42, HEBP2, RASA1,
SLC10A4, THEM4, BRF2, RHEB, CFL2, ARHGAP17, GEMIN8P4, GPX8, MT1X, SCFD2, RNF26, SV2C, MYADML2, FTH1P14, ACTC1, ITSN2, FGF1, GMCL2, LOC391334, HSPA4, PCYT1B, PDIA4, GDAP2, ZDHHC15, SIAE,
FKBP9P1, C1orf94, CRELD1, CPPED1, TMSB4X, ZSCAN5A, CYB5R3, ZEB1, CDC37L1, REEP5, ACTB, KLHL8, MAPRE2, OSBPL6, LRRC8C, ENTPD4, KCTD9P6, CSNK1D, SLC16A5, MAP6, TCEA3, TXNRD1, ADCY7, HSPD1, TAX1BP1,
OSTF1, THEM6, EEF1E1, MTND4P12, VCL, GSTT1, BIRC7, CAMTA1, PRCP, AFG3L2, NRBF2, TNPO1, PRKCQ, DLD, MARCHF2, HPS5, MPZL1, SULT2B1, ISOC1, NUDT19, YTHDF3, CDC45, C8orf34, GHR, AP3S2,
POPDC3, CPNE6, DDX3X, CLCN4, WNT6, TNKS, USP32, GTF3A, COPS2, TPPP3, EIF5A2, MFSD11, CES5A, CHCHD2, MRPL9, DNAJA3, SLC9B2, GOLGA8O, UBE2L3, PARP1, UTS2B, TTC4, AKAP12, PDHX, PARN,
KPNA6, HDHD2, DNAI3, LITATS1, EIF6, AP5M1, SSC4D, BCL2L13, ADRA1A, UHMK1, ERCC6, ANXA6, GRSF1, SNX2, DCPH1, CMPK1, CLIC4, KIF23, ATP6V1E1, CC2D1B, GOT2, NWD1, CD99, PTPN20, NAP1L1,
PDIA3P1, FGF18, UBE2H, SLC3A2, ECHS1, ORC3, EXOC1, CD24, NBAS, TUBBP6, SHQ1, SPCS3, PAQR9, TMEM245, KRT4, DNAJC22, ZNF541, HADHA, KCNA1, TM2D1, MAPK6, PRDX1, TEN1, SPOPL, PLEC,
PEDS1-UBE2V1, TWIST1, MRPS9, ENOX2, VSTM5, ANGPT2, PICSAR, CCDC6, MED20, ZBTB7B, NPEPPS, CARD19, MKS1, LAPTM4A, IDE, DKFZP434A062, PGM3, NHLH1, MBNL2, ATP13A2, MND1, CLPB, PPTC7, LARP1, YIPF6,
CHAC2, SYNM, KIF2A, TMEM120A, ISCA2, PAFAH1B1, EXOC6B, IRAK2, AP1G1, EHMT1, DDX52, USP5, NTAQ1, SMAD9, KIF16B, SPHK2, C15orf62, RGS9BP, VPS36, PSMG2, PSMC6, TMEM132E, WDR41, MSTO1, ACTRT3,
EIF5A, DNTTIP2, TRAPPC3L, NDUFS1, PMFBP1, SCAMP3, TAS1R1, OSBP, TUBB2B, SLC29A4, AKAP6, PLA2G3, ARMCX3, PLCE1, PRKAA1, PDZD8, PSEN2, ZNF517, SRP14P1, URM1, F2RL2, ZDHHC6, IFI27L1, MT1L, GAPDH,
PSMD4, BCAT1, SLC25A33, HSPB8, PSMB3, SLC9A9, SULT4A1, TFB1M, ACTG1, SKP1, KLF7, ATG4A, XK, CAPZB, MYRFL, GFM2, WASHC2A, DOLK, COX15, PSMD14, TFDP2, POU2AF1, ATP2A1, PPIP5K2, STK39,
MYL12A, GNL3, ADAMTSL2, TDRD7, STIM2, PPP1R27, GGPS1, RTRAF, THUMPD3, CCNK, RPS6KB1, ASB13, CHEK1, VKORC1, SNHG14, MRPL45P2, TUBB4A, CDH6, OSBPL9, ACAN, NRP1, CAMKMT, COPB2, SLIT3, SLIT2,
CIAPIN1, LRRC52, LYNX1, BORCS8, SERPINB8, RP9P, TTPA, LINC02875, VIPR2, SLC7A8, SYNDIG1, TEKT4, PRKCQ-AS1, WFS1, PSMD3, CBX2, OTOS, DYNC1I1, MAFIP, MTCH2, CHIA, GCLM, TNFSF4, MEAK7, TIE1,
SSR1, MAPKAP1, ANXA2P3, CCT2, BRMS1, GTF2A2, TUBG1, STK17A, MEST, PLXDC1, TOMM34, TOM1L2, FXR1, COQ2, DMRT1, SLC47A1, ABITRAM, HSPA5, LRRC49, TPRG1L, HMGB3P27, ATXN2, DYRK3, SERPINB9, ALDOC,
CD164, EIF5, FBLIM1, TMED5, LIFR, CD27, VPS11, SDC3, UBE2G1, OR14C36, SLC46A3, WDR77, ACADM, ACADSB, SLFN11, ARV1, LOC729317, ADAM19, RAB39B, MRPL38, FKBP5, TLCD3B, OXNAD1, CCNDBP1, MYO1A,
MMP25, SLC67A1, INSIG2, SLC31A1, ANKRD17, ACTR3, LOC729164, LOC732272, NAGA, HSPE1, LATS2, RFLNA, KLHL12, PAQR8, MATN2, SYAP1, HSP90AA1, HPR, MRPS15, CLGN, TAFA5, CACYBP, E2F1, SEC22B, VCP,
TRIM58, SACS, TIMM50, TMEM101, ACTL8, USO1, ARHGAP36, FCRLB, FIG4, IGHG2, FBXW11, SPECC1L, BEND6, TMEM50B, FSD1L, TEX261, ALG14, MRPL34, COLGALT2, DFFA, GLYATL1, SLC25A15, SDHD, SPATS2, ITIH3,
STARD3NL, LGI3, PDIA3, PPM1L, AHCY, BOLA3, MX1, EML1, LYSMD2, CIB2, UBE2V2, C6orf62, LGR6, SLC25A38, AP3M1, CEACAM1, SLC6A11, TMPPE, CLTC, NATD1, PLA2G5, ANKRD29, QPRT, KCNK3, UBR2,
MAP9, PFN2, SEMA7A, IL37, LNPEP, EAF2, ATL1, KCNE5, CETN4P, RGS3, HAND2, HECTD3, EIF1B, LZIC, HCAR1, RNF7, NIPA1, BTN3A1, CCN5, LOC338620, PLEKHB2, MECR, NDUFAF2, SHC2, MSANTD3,
ARHGAP6, AKR7L, SLC25A1, CENPM, ANXA5, INPP5F, LRP12, ECPAS, ATP5F1A, PLEKHO2, HTR7, PDZD11, MAOA, COX6B1, CHAC1, AP1AR, TRAM1, ARPC1A, FASTKD5, PTRHD1, BLTP3B, CNNM2, RERG, ASPNAT, CYP11A1,
ANK2, SKIC3, DGKK, POLR3B, CAVIN3, HEPH, PTGER4P2-CDK2AP2P2, SELENOT, CD55, TMEM229A, SUGT1, TMEM41B, GATB, TIRAP, PLEKHM3, PTCD2, UCHL1, ALKAL1, FAM168A, FRZB, PRKAG2, KRTAP20-3, TNFAIP2, TTC39A, ARL8B,
TGFBI, CEPT1, IRX3, GPC5, KBTBD2, HACD3, MBNL1, OGDHL, FAM114A2, APLF, PDP2, DIPK1A, SLC25A46, KIF3C, PBLD, RPAP1, TKT, LOC126170, OSER1, TAF5L, PEMT, GHSR, STK40, CRTAC1, AQP11,
PADI6, NOP9, INSIG1, AFF1, NAPG, KPNB1, TXNL4B, GALNT10, NUDT7, PLEKHH2, GOLGA2P5, GRTP1, LEPROTL1, TUBGCP5, DHRS7B, PPP1R36, JMJD1C-AS1, RALBP1, FXYD7, NRIP3, DGLUCY, DHX36, SSX2B, ZW10, TADA3,
SUCLA2, COPA, DLX3, SNAP91, DYSF, LDHC, SPART-AS1, KCNJ10, ISL1, GSK3B, DTD2, FOCAD, HTR3C, SNX24, RXRG, OR2A9P, POFUT4, TXNDC9, LY6K, NDUFC2, ATP5MC3, GHITM, NMD3, CDC16, TMEM182,
CHCHD3, AGPAT5, B3GNT2, EIF3C, NALCN, CRABP1, SENP2, UBE2N, SYT2, FCHSD1, SLC12A6, FAM89A, ATP5F1D, DUSP9, LRRC8A, PSORS1C1, GAREM2, REEP1, NLRX1, EIF3B, KCNJ5-AS1, PRELID3B, NIT2, ATP5PO, FIGNL1,
HCP5, DNAAF9, LANCL3, C6orf89, MAP2, SLC9A2, EHBP1, CMBL, ALX1, SKIC8, TRAP1, TOMM22, GPBP1L1, USP8, CKAP2, CPSF3, FAM184B, MRAS, RUNX2, MGST3, TAP1, PSMD2, GLG1, NAA80, GALNT2,
ITGB5, AASDHPPT, TM2D2, SAR1A, ITIH6, COL8A1, KCTD7, AVL9, BTBD19, GLB1, SLC10A7, VPS26A, TEX2, SLC39A11, PIF1, NPY2R, ARF4, TMBIM4, LMOD3, PDSS2, CD99L2, IER3IP1, NXPE3, WDR83OS, SERPINA1,
GNPDA1, C12orf60, PTGFR, UBE2D3, DNAJC13, DIPK2B, PLEKHA8P1, CA5B, ATP1A2, BTNL9, HSPB7, TRPC4AP, DPCD, SLC23A2, TSG101, LIG3, MTMR4, CBL, C10orf88, LINC00515, KCTD9, LINC00339, TDRD10, ANKDD1A, FKBP15,
CPA4, RAB14, TSACC, RNFT2, SLFNL1, GTPBP8, MNX1, ENDOU, CALM2, DNAI7, GRPEL1, PTPRS, LINC00472, PGK1, ZSCAN31, ALOXE3, FAM50A, ARHGEF17, SKIL, IHH, GDPD4, CTH, VWA8, AKR7A2, SLC35A5,
CIMIP2A, PDE6D, BNIP1, MFAP4, ST8SIA1, TTC39B, CCP110, ELOVL5, TSPAN8, TRIAP1, CAV2, LTN1, SARDH, RHOD, NARS1, SSUH2, ASNS, FECH, NHSL1, CTSD, MT2A, PIK3CB, LAMP1, SLC16A4, PRDX2,
RNF14, SCRN3, EIF3CL, TMEM169, PFKM, LOC440934, GLUL, SETD3, NABP1, RARRES1, TDH, LOC100128979, CAV1, HEG1, SLC43A2, SLC35F3, HPN, CALCA, TIMCC, ACOT13, SLC2A4, DOCK6, STX4, NAT10, SEC23A,
MTLN, RGS2, HSPA9, DDHD1, UGT3A1, OR2T12, LPGAT1, SNCG, LARP4, XAF1, TTL, RACGAP1, SRPRB, CR1, ARL4C, RNF175, WDFY3-AS2, ZBED1, TMEM14C, SLFN5, CPS1, DSEL, ADGRF2P, NDUFA7, CFAP119,
LTBR, C20orf173, ROPN1L, FYTTD1, HEATR5B, SRPX2, HAPSTR1, SNX12, LGALS2, DIS3L, SBSPON, HMOX2, CLUH, OR9A2, MYO3A, AIM2, ENY2, IL31, NMRAL1, NQO1, VPS4B, BRAP, HUS1, PSMC1, PPA1,
EIF4E3, DCAF5, MRPL47, SSBP1, PIK3CA, ASB18, GSS, INSYN2A, PLAA, CPNE3, C10orf90, TMSB4XP8, DPYSL2, ASCC2, GSTK1, RCC2, SLC25A25, MIEN1, IPO8, IPO11, TCP1, GEM, ABCF3, CPEB2, CDA,
TEX15, OR2B2, CRIP1, GOLGA7B, SSR3, PARD3, WDR70, MRAP2, SLC25A12, ATP11C, AP4E1, MPHOSPH10, PAICS, ARL1, KNDC1, POLR2E, ATP5IF1, ATF5, LOC440173, OR5AP2, CRYZ, TOMM70, DCN, ENTPD1, NLRP2,
STN1, NACC2, ACOT11, DLAT, COX7B, MTAP, ACVR1, ASB10, TRIM40, SLC2A6, RPP25L, RGS7BP, ATP6V1D, HIF1A, CCNA1, CYP4F11, NSG1, INTS7, C1orf226, IL15RA, TBC1D30, TBXA2R, MAGI3, TALDO1, LOC494141,
SMO, AQP6, FHOD3, TFCP2L1, RWDD2B, ECEL1, CEP104, CS, ATP6V1B2, ADCY9, CD8A, TRAPPC4, TRAPPC1, CLCN3, PSMB2, AHCYL2, EIF3M, PSMA5, SEL1L, PPIC, GRHL3, RECQL5, MTX3, TDRP, BTN3A3,
TOX4, NEAT1, PSME3, BMP5, EFCC1, MMD2, PPIL1, CBX3, SGPP2, BANF1, KLK15, LYPD5, TSKU, PTPRU, GAS2, MRPS21, KRT10-AS1, KCND1, GYG2, COL4A3, ST3GAL6, AKR1C4, INTS14, FGF4, CYTOR,
APC, PCCB, TBC1D15, IL13RA2, OGFOD2, PARVB, CIDEA, HOXD8, IL32, BSCL2, C8orf82, EIF2AK1, ESRRG, CEP170, FCMR, FXYD5, ADPRHL1, CALCRL, EEA1, PLAAT5, MIR1-1HG, SAMD4B, LAG3, TBCC, TNFRSF12A,
MRPL36, NOBOX, TLX2, SLC7A2, XIRP2, PHB1, FOXM1, HMGA1, RAMP3, CYP27A1, CHKA, DPP9, UBE2J1, DNAJC8, METAP1D, PRAF2, TUSC2, FRMD3, DNAJC11, SGMS2, C1QTNF1, HMX1, KPNA3, MIR3667HG, LINGO4,
EMC4, GPAT3, NAA25, ZNF366, SNRPD3, WWP1, CUTC, SLC4A2, SLC7A10, TRAM2-AS1, RMC1, LRP8, FBXW8, FAM219B

Gene set: motor nucleus of trigeminal nerve, left
